methotrexate
Homo sapiens, DSigDB

Evidence: approved drug, PubChem bioassay activity

Targets (28):
- NCOA3 (nuclear receptor coactivator 3): IC50 0.21097 uM
- KLK7 (kallikrein related peptidase 7)
- NR1H4 (nuclear receptor subfamily 1 group H member 4): Potency 0.3758 uM
- CYP3A4 (cytochrome P450 family 3 subfamily A member 4)
- NCOA1 (nuclear receptor coactivator 1)
- CYP2D6 (cytochrome P450 family 2 subfamily D member 6 (gene/pseudogene))
- DHFR (dihydrofolate reductase): Ki 3.4e-07 uM; Ki 7.7e-05 uM; IC50 0.001 uM; IC50 0.0017 uM
- TNFRSF10B (TNF receptor superfamily member 10b)
- PPARG (peroxisome proliferator activated receptor gamma): Potency 0.4467 uM
- VDR (vitamin D receptor): Potency 39.8107 uM
- NR5A1 (nuclear receptor subfamily 5 group A member 1)
- CYP2C19 (cytochrome P450 family 2 subfamily C member 19)
- POLB (DNA polymerase beta): Potency 39.8107 uM
- BARD1 (BRCA1 associated RING domain 1)
- POLI (DNA polymerase iota): Potency 31.6228 uM
- TP53 (tumor protein p53): Potency 0.1087 uM; Potency 0.1333 uM; Ratio Potency (uM) 0.136854 uM; Ratio Potency (uM) 0.266032 uM
- MPHOSPH8 (M-phase phosphoprotein 8): Potency 79.4328 uM
- CYP1A2 (cytochrome P450 family 1 subfamily A member 2)
- POLH (DNA polymerase eta): Potency 31.6228 uM
- NR5A2 (nuclear receptor subfamily 5 group A member 2)
- TDP1 (tyrosyl-DNA phosphodiesterase 1): Potency 0.0103 uM; Potency 0.0106 uM; Potency 0.0211 uM; Potency 0.0411 uM
- MDM4 (MDM4 regulator of p53)
- BRCA1 (BRCA1 DNA repair associated)
- MDM2 (MDM2 proto-oncogene)
- IDH1 (isocitrate dehydrogenase (NADP(+)) 1): Potency 0.0052 uM
- NFE2L2 (NFE2 like bZIP transcription factor 2): Potency 0.0097 uM; Potency 0.0596 uM; Potency 0.1536 uM; Potency 0.5805 uM
- TYMS (thymidylate synthetase): Ki 0.6 uM; IC50 3.6 uM; IC50 29.0 uM
- CYP2C9 (cytochrome P450 family 2 subfamily C member 9)
